Cell type: Glial cells, Hippocampus
Species: Mus musculus
Database: singleCellBase
Papers: bigSCale:an analytical framework for big-scale single-cell data
Tissue: Hippocampus

Markers, PMID 29724792 (1):
Cd9
